KIF5C
Homo sapiens, miEAA, NPInter mature

microRNAs (93):
- hsa-miR-103a-2-5p
- hsa-miR-105-3p
- hsa-miR-106b-3p
- hsa-miR-107
- hsa-miR-1197
- hsa-miR-1237-3p
- hsa-miR-126-3p
- hsa-miR-1264
- hsa-miR-1271-5p
- hsa-miR-1287-5p
- hsa-miR-1289
- hsa-miR-1301-3p
- hsa-miR-1304-5p
- hsa-miR-1305
- hsa-miR-1306-3p
- hsa-miR-130b-3p
- hsa-miR-133a-3p
- hsa-miR-133b
- hsa-miR-138-2-3p
- hsa-miR-139-3p
- hsa-miR-142-3p
- hsa-miR-143-3p
- hsa-miR-144-3p
- hsa-miR-145-3p
- hsa-miR-16-1-3p
- hsa-miR-16-2-3p
- hsa-miR-17-3p
- hsa-miR-181b-5p
- hsa-miR-181d-5p
- hsa-miR-1827
- hsa-miR-183-3p
- hsa-miR-18a-3p
- hsa-miR-190a-5p
- hsa-miR-190b-5p
- hsa-miR-1911-3p
- hsa-miR-192-3p
- hsa-miR-194-3p
- hsa-miR-1972
- hsa-miR-2115-3p
- hsa-miR-223-3p
- hsa-miR-3120-3p
- hsa-miR-3127-5p
- hsa-miR-3148
- hsa-miR-3184-5p
- hsa-miR-3198
- hsa-miR-323b-3p
- hsa-miR-324-3p
- hsa-miR-330-3p
- hsa-miR-331-3p
- hsa-miR-335-3p
- hsa-miR-346
- hsa-miR-361-3p
- hsa-miR-365a-3p
- hsa-miR-370-3p
- hsa-miR-384
- hsa-miR-421
- hsa-miR-423-3p
- hsa-miR-4269
- hsa-miR-4277
- hsa-miR-4282
- hsa-miR-4299
- hsa-miR-4302
- hsa-miR-4305
- hsa-miR-4309
- hsa-miR-4310
- hsa-miR-494-3p
- hsa-miR-496
- hsa-miR-507
- hsa-miR-520g-3p
- hsa-miR-520h
- hsa-miR-543
- hsa-miR-545-3p
- hsa-miR-548a-3p
- hsa-miR-548e-3p
- hsa-miR-548f-3p
- hsa-miR-548g-3p
- hsa-miR-557
- hsa-miR-561-3p
- hsa-miR-568
- hsa-miR-590-3p
- hsa-miR-593-3p
- hsa-miR-595
- hsa-miR-603
- hsa-miR-607
- hsa-miR-622
- hsa-miR-628-3p
- hsa-miR-630
- hsa-miR-648
- hsa-miR-657
- hsa-miR-708-3p
- hsa-miR-934
- hsa-miR-937-3p
- hsa-miR-96-3p
